# histone deacetylase binding

Organism: Danio rerio
Source: Gene Ontology annotations
Aspect: molecular function
Evidence codes: IBA biological aspect of ancestor; IDA direct assay

Binding to histone deacetylase.

Genes annotated directly (1):
- znf703 (zinc finger protein 703): enables, IDA PMID:14709556

Genes annotated directly: enables, IBA (11):
brms1la, mier1b, mta1, mef2ca, mier3a, brms1lb, mef2cb, mier3b, smyd4, mier2, mta2

Identifier: GO:0042826
Parent terms: is a enzyme binding
